# cyclin-dependent protein serine/threonine kinase activator activity

Organism: Mus musculus
Source: Gene Ontology annotations
Aspect: molecular function
Evidence codes: IBA biological aspect of ancestor; IDA direct assay; IEA electronic annotation; IMP mutant phenotype; ISO sequence orthology; ISS sequence or structural similarity; TAS traceable author statement

Binds to and increases the activity of a cyclin-dependent protein serine/threonine kinase.

Genes annotated directly (4):
- Ccnt1 (cyclin T1): enables, ISS; IBA; IEA; ISO
- Cdk5r2 (cyclin dependent kinase 5, regulatory subunit 2): enables, IDA (occurs in brain; has input Cdk5) PMID:10683146; IMP PMID:11517264; TAS PMID:12516540; IEA; 1 more
- Cdk5r1 (cyclin dependent kinase 5, regulatory subunit 1): enables, IMP PMID:11517264; TAS PMID:12516540; IEA; IBA; 1 more
- Mnat1 (menage a trois 1): enables, IEA

Genes annotated directly: enables, IBA (7):
Ccnyl1, Tex24, Ccnt2, Ccnk, Ccny, Cks2, Cks1b

Genes annotated directly: enables, IEA; ISO (4):
Ccnb1, Ccnd1, Ccnd2, Ccnd3

Identifier: GO:0061575
Parent terms: is a cyclin-dependent protein serine/threonine kinase regulator activity; is a protein serine/threonine kinase activator activity
